Gene list: Norovirus Hu/Shanghai/SH312/2009/CHN full_polyprotein 1..1698
Species: Homo sapiens
Database: Enrichr library Virus-Host PPI P-HIPSTer 2020
Set type: human proteins that interact, or are predicted to interact, with a virus or viral protein
Resource: http://phipster.org/

Genes (57):
- HSP90AB1 (heat shock protein 90 alpha family class B member 1)
- PFAS (phosphoribosylformylglycinamidine synthase)
- YWHAG (tyrosine 3-monooxygenase/tryptophan 5-monooxygenase activation protein gamma)
- TERF1 (telomeric repeat binding factor 1)
- HSP90AA1 (heat shock protein 90 alpha family class A member 1)
- TAP2 (transporter 2, ATP binding cassette subfamily B member)
- ATAD3A (ATPase family AAA domain containing 3A)
- CBX5 (chromobox 5)
- SERPINF2 (serpin family F member 2)
- ATP6V1B2 (ATPase H+ transporting V1 subunit B2)
- TRAF2 (TNF receptor associated factor 2)
- YWHAE (tyrosine 3-monooxygenase/tryptophan 5-monooxygenase activation protein epsilon)
- EP300 (EP300 lysine acetyltransferase)
- PSMC1 (proteasome 26S subunit, ATPase 1)
- RUVBL2 (RuvB like AAA ATPase 2)
- YWHAZ (tyrosine 3-monooxygenase/tryptophan 5-monooxygenase activation protein zeta)
- SQSTM1 (sequestosome 1)
- CFTR (CF transmembrane conductance regulator)
- SUMO2 (small ubiquitin like modifier 2)
- PAICS (phosphoribosylaminoimidazole carboxylase and phosphoribosylaminoimidazolesuccinocarboxamide synthase)
- CUL3 (cullin 3)
- CTNNB1 (catenin beta 1)
- CD8A (CD8 subunit alpha)
- VCAM1 (vascular cell adhesion molecule 1)
- DYNC1H1 (dynein cytoplasmic 1 heavy chain 1)
- TRIB3 (tribbles pseudokinase 3)
- TERF2 (telomeric repeat binding factor 2)
- PSMC2 (proteasome 26S subunit, ATPase 2)
- PLEC (plectin)
- LILRB1 (leukocyte immunoglobulin like receptor B1)
- SFN (stratifin)
- CDK2 (cyclin dependent kinase 2)
- BRCA1 (BRCA1 DNA repair associated)
- VCP (valosin containing protein)
- CUL1 (cullin 1)
- GRB2 (growth factor receptor bound protein 2)
- BAG3 (BAG cochaperone 3)
- AR (androgen receptor)
- ESR1 (estrogen receptor 1)
- NPM1 (nucleophosmin 1)
- PSMC4 (proteasome 26S subunit, ATPase 4)
- YWHAH (tyrosine 3-monooxygenase/tryptophan 5-monooxygenase activation protein eta)
- APP (amyloid beta precursor protein)
- CALR (calreticulin)
- SRC (SRC proto-oncogene, non-receptor tyrosine kinase)
- CSNK2A1 (casein kinase 2 alpha 1)
- TK1 (thymidine kinase 1)
- ATM (ATM serine/threonine kinase)
- FN1 (fibronectin 1)
- TCF3 (transcription factor 3)
- STAT3 (signal transducer and activator of transcription 3)
- RAD23B (RAD23 nucleotide excision repair protein B)
- YWHAB (tyrosine 3-monooxygenase/tryptophan 5-monooxygenase activation protein beta)
- ABL1 (ABL proto-oncogene 1, non-receptor tyrosine kinase)
- TP53 (tumor protein p53)
- YWHAQ (tyrosine 3-monooxygenase/tryptophan 5-monooxygenase activation protein theta)
- STAT1 (signal transducer and activator of transcription 1)
